# Bare lymphocyte syndrome

Organism: Homo sapiens
Source: Enrichr library Rare Diseases GeneRIF ARCHS4 Predictions
Set type: genes associated with a disease
Resource: https://www.ncbi.nlm.nih.gov/gene/about-generif

Genes (200):
MOB3A, RIN3, PARP14, IL4R, ARHGAP30, SH3BP1, PTPRC, ARAP1, ISY1-RAB43, TCIRG1, MYH9, LSP1, LILRB3, ADGRE5, DOCK8, PTK2B, TRIM25, NADK, VASP, RUNX3, TLR2, TNFRSF14, ADCY7, ARRB2, STK40,
GRK6, XPO6, LILRB1, LYN, PPM1M, HCLS1, TYK2, FMNL1, NFKB1, HLA-B, TAP1, SLC15A3, CCR1, SBNO2, IL10RA, MAN2B1, MYO1F, KLF13, TFEB, MYO1G, PRKCD, TGFB1, CSK, COTL1, LGALS9,
GBP2, VAV1, ALOX5, ARHGAP4, BCL3, ADAM8, ADGRE2, TMEM127, IGF2R, GRN, GRK2, CTDSP1, DHX58, LITAF, NBEAL2, RELB, TLN1, MPEG1, NCF1C, PSD4, AKNA, PARP12, SASH3, RPS6KA1, MYO9B,
IL6R, CD4, THEMIS2, CORO1A, IKZF1, MX2, IRF5, ARHGAP27, HLA-E, TRAPPC10, CYTH4, LCP1, HCK, WDR1, PIK3AP1, ELF4, AOAH, LILRB2, MVP, NCF1, DOCK2, EHD1, IRF1, VSIR, SUN2,
KDM2A, PIK3CD, OAS2, SHKBP1, TEP1, CHST11, SEPTIN9, PTPN6, PARVG, TNFAIP2, PPP1R18, WIPF1, HELZ2, ARHGEF2, SECTM1, IRF9, TLR4, EHBP1L1, MSN, CYBA, LCP2, HLA-A, CD53, SQOR, NCKAP1L,
SMAP2, PARP10, AP5B1, PLEKHO2, RAB35, GMIP, MYD88, PILRA, GNAI2, WAS, GAK, TBC1D2B, SPI1, ACTR3, ANXA11, CSF2RB, EFHD2, TRAF1, RELT, MAP3K3, EML3, CCDC88B, OSCAR, ZC3H12A, NFKB2,
NOD2, ARHGAP25, RHOG, RAC2, STXBP2, PLCB2, IL17RA, SIPA1, EVI2B, SIGLEC9, STAT6, NINJ1, KHNYN, GPSM3, ZNFX1, LRCH4, PTPRJ, NCF1B, RNF213, LAPTM5, LRP10, ARHGAP45, FBRS, RASSF5, RNF19B,
TNIP1, MAPKAPK2, ARHGEF1, CYTH1, APBB1IP, RAPGEF1, TYMP, NLRC5, APOBR, OGFR, MGAT1, UNC93B1, FGR, ITGAX, FURIN, TNFRSF1B, STX11, CTSS, ELL, NCF2, TLR8, PIK3R5, MCL1, CDC42SE1, RASAL3
